Disease: Hyaline Membrane Disease
Species: Homo sapiens
Database: Rat Genome Database disease ontology annotations
Description: A respiratory distress syndrome in newborn infants, usually premature infants with insufficient PULMONARY SURFACTANTS. The disease is characterized by the formation of a HYALINE-like membrane lining the terminal respiratory airspaces (PULMONARY ALVEOLI) and subsequent collapse of the lung (PULMONARY ATELECTASIS).
Identifier: DOID:9000613
Synonyms: Hyaline Membrane Diseases; RDS of prematurity; RESPIRATORY DISTRESS ASSOCIATED WITH PREMATURITY; respiratory distress syndrome in premature infants
Parent terms: is a newborn respiratory distress syndrome
Child terms with annotated genes: Kniest dysplasia (1); Kniest Like Dysplasia Lethal (1)
Evidence codes: IAGP association of genotype and phenotype; IDA direct assay; ISO sequence orthology

Genes annotated directly (3):
- SERPINE1 (serpin family E member 1): ISO PMID:8981909
- SFTPA1 (surfactant protein A1): IAGP from ClinVar PMID:24033266
- SFTPC (surfactant protein C): IDA PMID:9655740

Further genes annotated to more specific terms (2):
- HSPG2 (heparan sulfate proteoglycan 2)
- COL2A1 (collagen type II alpha 1 chain)
